Gene set: Usher Syndrome
Species: Homo sapiens
Database: Enrichr library GeDiPNet 2023
Set type: genes associated with a disease
Resource: http://gedipnet.bicnirrh.res.in/

Genes (31):
- ADGRV1 (adhesion G protein-coupled receptor V1)
- ARSG (arylsulfatase G)
- BBS1 (Bardet-Biedl syndrome 1)
- C10orf105 (chromosome 10 open reading frame 105)
- CDH23 (cadherin related 23)
- CDH23-AS1 (CDH23 antisense RNA 1)
- CEP250 (centrosomal protein 250)
- CEP78 (centrosomal protein 78)
- CIB2 (calcium and integrin binding family member 2)
- CLRN1 (clarin 1)
- CLRN1-AS1 (CLRN1 antisense RNA 1)
- ESPN (espin)
- GUCA1A (guanylate cyclase activator 1A)
- HARS1 (histidyl-tRNA synthetase 1)
- LUCAT1 (lung cancer associated transcript 1)
- MT-TS2 (mitochondrially encoded tRNA serine 2 (AGU/C))
- MYO7A (myosin VIIA)
- OTOP2 (otopetrin 2)
- PCDH15 (protocadherin related 15)
- PDZD7 (PDZ domain containing 7)
- PLD4 (phospholipase D family member 4)
- PROM1 (prominin 1)
- SEC23B (SEC23 homolog B, COPII component)
- USH1C (USH1 protein network component harmonin)
- USH1E (Usher syndrome 1E (autosomal recessive, severe))
- USH1G (USH1 protein network component sans)
- USH1H (Usher syndrome 1H (autosomal recessive))
- USH1K (Usher syndrome 1K (autosomal recessive))
- USH2A (usherin)
- WHRN (whirlin)
- ZDHHC24 (zDHHC palmitoyltransferase 24)
